Organism: Danio rerio
Source: FishEnrichr library Phenotype GeneRIF
Set type: genes linked to the term through PubMed papers that mention both

Genes (16):
ptch1, musk, tbxta, ptch2, erbb3b, dmd, nrg1, notch3, notch1a, wnt11, bmp2b, her7, six3a, nrg2a, shha, mstna

Gene list: somite 15
